NCI-H1666
Homo sapiens, Harmonizome dataset GDSC Cell Line Gene Expression Profiles

disease: adenocarcinoma; bronchoalveolar carcinoma (lung primary) (Cell Line Ontology, CLO_0008009)

Set type: cell line
Association: gene-cell line associations by differential expression of gene across cell lines
Measurement: gene expression by microarray

High expression (96):
OTUB2 RDH16 XDH ITGA2 THBD IL1A RHCG PIGF PHF10 DEFB1 LXN NPAS2 PELO TREM1 MPZL2 CEBPZ CLCA2 SERPINB3 CD14 PTGES CCL20 CSE1L SERPINB4 HBEGF PCTP
ART3 KRT81 NOP16 IL1B ZNF337 SNX5 S100A9 FABP4 SHB FXYD5 ADCY3 MAP2K1 SMOX RUFY1 MRPS12 TBC1D8 CXCL11 RAB31 HDAC3 HAL ZMYM1 SLC6A14 ZNF133 CAPN2 GPR157
HES2 CCT4 CREG1 SEC23B EIF3K CYRIB MAPK9 TNFRSF10C ARL14 SRPX2 NDUFA10 POLR3F BLVRA SLC27A5 RHOBTB2 SLC2A9 ADAMTSL4 SHC1 ADAM19 IER5 PDCD2 TASP1 NT5E CCL1 PITPNC1
ASCC3 S100A7 PFKP PFDN4 ABCA12 TCERG1 NRIP1 LIPA IVL ADORA2B LIPG SH2D3A PGBD5 LTA4H AQP3 ZNF750 HSD17B3 SLC25A51 POP1 HEBP2 F12

Low expression (242):
MON1B KMO CDKN1B KCNJ4 PKDREJ ZNF20 CARD8 ZNF44 DET1 GOLGA3 KCNAB3 ADGRA2 LATS1 CDH17 HLA-DQB2 ALDH8A1 PAX2 TRPM8 HSD3B2 ZNF32 CRHBP HKDC1 MAP3K13 TMOD1 TACC1
LAT ZNF443 HDAC6 SELL HOXC11 IPCEF1 PPP5C FBN2 LY6G5C ADAM23 MVK ADAMTS12 KRTAP4-7 OMP SLC17A7 CEACAM21 GPR15 CIAO3 SYNE1 DIABLO SFRP4 RNF32 SNX15 PIP5K1C RPGR
DEFA6 ZNF266 GABRA6 TNRC6B RP2 CD209 KIR2DS3 MSL3 PPARA OR2H1 CRLF2 FCGBP CDK19 MASP2 TMEM176A CCDC82 GAB1 SLC45A2 MX2 ANO2 PLA2G4C GPR4 SBSPON BPNT1 GIMAP6
CBLB NCOR1 PCDHB12 PIN4 ERP29 C1QTNF3 CHRD ATF3 ITGB1BP2 TBC1D15 SERPINB9 CALB1 GZMK ADRA2A SULT4A1 H2AC18 ADAMDEC1 MYH6 EDNRB LUM LPAR4 CD93 DRP2 PJA2 MLYCD
DGKE MYH15 BCOR C5 LRRC20 DPF3 CYP21A2 LPAL2 NRSN2 SP2 PDE5A EPHB1 PHYHIP RAPGEF4 TFDP3 LAIR2 CARD9 KIDINS220 PCDHB11 IFNA4 PKD2L2 STRN SCGB2A1 ARHGEF15 EPOR
AMHR2 FSTL4 FOXN3 DNAJC15 PRG4 RGL1 DTX3 PSMD9 DDIT3 SREBF2 TRIM9 EVC ZNF136 SYT13 KLHL24 DNAI2 TNFRSF4 LRP1B MAP1LC3B ATG13 CRISP2 CKB USP11 KCNQ3 KCTD14
H3C8 TLX1 ROR2 CLEC11A MKLN1 TDO2 TEX13B CDHR1 TMEM35A FEZF2 MAFG AP3D1 PAEP TSPYL2 TSPOAP1 SLC22A13 MSLN PLEKHA4 GRM2 EAF2 PPY2P TSR2 CBX6 LORICRIN MAPRE2
CLDN1 FOXE1 PLPBP TMSB15A DPPA4 GK MLEC HERPUD1 GPKOW PHKG1 IRF2BP1 KAT5 FCGR1A POP5 CLUL1 ADH1A GZMA AVP CPB2 CHRM5 MTMR3 HBD ATXN2 LCK GDPD5
BBS4 G6PC1 USP22 ZNF14 PRG3 DZIP1 ZNF835 MYL3 B3GAT3 PIGQ MMP13 ZNF157 CLCN6 GMPPA KLHL21 FLCN TAC3 KDM5D BRF2 ID2B FGF8 WWOX CFP CNGB3 F11
CSN1S1 RIC3 SLC1A4 PLXNC1 MYOZ2 NAB2 KLHL9 TPSD1 NOX1 HMGCL ACADL TUBA3C KLK11 PCK1 TBC1D2B CPEB1 TECTA
